Structure: marginal vein of forelimb
Species: Mus musculus
Database: Alliance of Genome Resources curated wild-type expression
Identifier: EMAPA:17016
Parent terms: is a marginal vein of limb
Aspect: anatomical structure

Genes expressed here (6):
- Igf1 (insulin-like growth factor 1): (TS19, RNA in situ) PMID:9685224
- Igf1r (insulin-like growth factor I receptor): (TS19, RNA in situ) PMID:9685224
- Igf2 (insulin-like growth factor 2): (TS17, RNA in situ) PMID:9685224; (TS19, RNA in situ) PMID:9685224
- Igfbp2 (insulin-like growth factor binding protein 2): (TS19, RNA in situ) PMID:9685224; (TS20, RNA in situ) PMID:9685224
- Igfbp3 (insulin-like growth factor binding protein 3): (TS17, RNA in situ) PMID:9685224
- Ociad1 (OCIA domain containing 1): (TS17, RNA in situ) PMID:12889067
